# multicellular organismal locomotion

Organism: Gallus gallus
Source: Gene Ontology annotations
Aspect: biological process
Evidence codes: IEA electronic annotation

Locomotion in a multicellular organism, i.e. self-propelled movement of a multicellular organism from one location to another.

Genes annotated directly (1):
- NPPC (natriuretic peptide C): involved in, IEA

Identifier: GO:0071965
Parent terms: is a locomotion; is a multicellular organismal movement
